hsa-miR-592
Homo sapiens, DIANA-TarBase v9

Targets supported by HITS-CLIP (1018):
AARS1, ABCA1, ABCA2, ABCB1, AC025283.2, ACACA, ACAD10, ACLY, ACSL1, ACSL3, ACSL5, ACTN1, ACTN4, ADAM10, ADAM23, ADAMTS9, ADGRB3, ADGRV1, ADNP, AFF4, AGAP1, AGGF1, AGL, AGO1, AGO2,
AHI1, AHSA1, AK5, AKAP10, AKAP11, AKAP6, AKIRIN1, ALAD, ALYREF, AMFR, AMOT, ANGPT1, ANK2, ANK3, ANKIB1, ANKRD12, ANKRD17, ANKRD27, ANKS1B, ANXA7, AP1AR, AP1G1, APC, APLF, APLP2,
APP, APPL2, AQR, ARFGEF1, ARHGAP11A-SCG5, ARHGAP12, ARHGAP21, ARHGAP29, ARHGAP39, ARHGAP42, ARHGAP44, ARHGEF26, ARHGEF9, ARID5B, ARL5B, ARL6IP4, ARMC7, ARMCX4, ARNT, ARPC4, ARPC4-TTLL3, ARRB1, ARRDC1, AS3MT, ASIC1,
ASIC2, ASPH, ATAD1, ATF2, ATG4D, ATMIN, ATP2C2, ATP5F1A, ATP5MC1, ATP6V0A2, ATP6V0C, ATP6V1B2, ATP6V1C1, ATP8B2, ATRN, ATRX, ATXN3, ATXN7, B4GALT5, BACE2, BAP1, BCL2L13, BCL2L2, BIN1, BIRC6,
BMI1, BMPR2, BOD1L1, BORCS7-ASMT, BPNT2, BRWD3, BSN, BTAF1, BTBD1, BTBD3, BTBD8, C17orf75, C1QTNF4, C2CD5, C5orf24, CACNG7, CADM2, CALM2, CAMK1D, CAMK2B, CAMK4, CAMTA1, CAPN15, CAPRIN1, CARTPT,
CASK, CCDC127, CCDC22, CCDC47, CCDC88A, CCND2, CCT2, CCT8, CD44, CDC14B, CDC27, CDH10, CDH22, CDH24, CDH5, CDKL5, CDKN3, CDS2, CELF5, CELSR2, CEMIP2, CEP192, CEP350, CEP63, CEP85L,
CEPT1, CERS6, CFH, CHD9, CHGB, CHKA, CHL1, CHST15, CIRSR, CKAP5, CLCN4, CLIP1, CLMP, CLPX, CLSTN2, CNOT1, CNOT4, CNOT6L, CNOT7, CNOT8, CNRIP1, CNTFR, CNTN1, CNTNAP5, COBL,
COG4, COIL, COL16A1, COLGALT1, COPA, COPS7A, CPT2, CRAMP1, CREBBP, CREG1, CRIM1, CRNKL1, CRY1, CSNK2A2, CSPG5, CTNNA2, CTNND2, CTR9, CTTNBP2NL, CUL7, CUX2, CWC15, CXADR, CYB561D1, CYFIP2,
CYP26B1, DAAM1, DAAM2, DAPK1, DBNDD2, DBNL, DBR1, DCAF12, DCAF6, DCHS2, DCN, DCTN2, DCUN1D1, DDAH1, DDHD1, DDHD2, DDR2, DDX3Y, DDX42, DDX49, DDX6, DEK, DENND4C, DENND5A, DENND5B,
DERL2, DHCR24, DIP2A, DIP2C, DLD, DLG5, DLGAP4, DMD, DMXL1, DNAH6, DNAJA4, DOCK7, DOK4, DOK6, DOLK, DOP1A, DPH1, DPY19L4, DST, DYNC1H1, DYNLL1, EARS2, ECE1, EDEM3, EEF1A1,
EEIG1, EHBP1, EHD3, EI24, EIF4G1, EIF4G3, EIF5, EIF5B, ELAVL2, ELL2, ELMOD1, ELP2, ENPP2, ENPP5, ENSG00000125695, ENSG00000228144, ENSG00000260272, ENSG00000261732, ENSG00000268533, ENSG00000279073, ENSG00000283782, ENSG00000285000, ENSG00000285547, ENSG00000285839, ENSG00000288053,
ENSG00000288699, ENSG00000289697, ENSG00000290149, ENSG00000291314, EP300, EPAS1, EPDR1, EPHA4, EPHB6, EPHX4, EPN2, ERBB2, ERMARD, ERMN, ERMP1, ETFA, EXD2, EXOC2, EXOC6B, FAM117B, FAM135B, FAM184A, FAM91A1, FAR2, FARP1,
FARS2, FBXO30, FBXO33, FBXO41, FBXO9, FEZ1, FGD6, FGF14, FGF9, FGFR1OP2, FGFR2, FGL2, FHL1, FHL3, FKBP4, FKBP8, FKBP9, FLT1, FLT4, FMNL1, FMNL2, FMR1, FOCAD, FOXJ2, FOXK2,
FOXN2, FOXN3, FPR1, FZD3, G2E3, G3BP2, GAB2, GABBR2, GABRA2, GABRA4, GABRG1, GABRG2, GALNT1, GANAB, GARS1, GAS2L1, GDAP2, GDF11, GET3, GGT1, GHR, GIT2, GLDN, GLRA3, GLS,
GMPS, GNAQ, GOLGA4, GOSR2, GPATCH2L, GPC6, GPCPD1, GPNMB, GPR158, GPR180, GPR37L1, GPS1, GRIA2, GRIA3, GRIA4, GRIN2A, GRIN2B, GRM5, GRM8, GTF2A1, GUCY1B1, H2AJ, HACD3, HDAC8, HDGFL3,
HDLBP, HECTD1, HECTD4, HECW2, HEPACAM, HERC1, HERC2, HERC6, HEXA, HEXIM1, HIF1A, HIF1AN, HIPK1, HIPK3, HK1, HLF, HLTF, HMGCLL1, HNRNPA3, HNRNPH2, HOMEZ, HPCA, HPS5, HSD17B12, HSD17B8,
HSPA13, HSPA4, HSPA9, HTT, HUNK, ICE1, IDH3G, IFT46, IKBKB, IL6ST, ING4, INPP4A, INPP5J, INTS11, INTU, IP6K1, IPO5, IPO7, IPO9, ITPR1, ITSN2, JADE2, JAM3, KAT6A, KATNAL1,
KATNB1, KBTBD12, KBTBD4, KCNJ2, KCNQ5, KCTD10, KDM4B, KDM5C, KIAA0232, KIAA0586, KIF1B, KIF2A, KIF3B, KIF5B, KIF5C, KIFAP3, KLHL20, KLHL23, KLHL24, KLHL7, KPNA5, L1CAM, LAMB1, LAMB2, LAMC1,
LARP1, LATS2, LCMT2, LDLR, LGALS3BP, LGALSL, LGMN, LLGL2, LMBRD2, LMO3, LMO4, LRCH2, LRP1, LRP8, LRRC4, LRRC7, LRRC75B, LRRFIP2, LUC7L3, LUZP1, LYSMD1, MACF1, MAD2L1BP, MADD, MAFG,
MAGI1, MAN1B1, MAP1A, MAP3K5, MAP4, MAP4K3, MAP4K4, MAP4K5, MAPK8, MAPKAP1, MARK1, MAST3, MAST4, MAT2A, MBD1, MBNL1, MBTPS2, MCHR2, MCL1, MCM3AP, MDC1, MDGA2, MECOM, MED12L, MED13,
MEIS2, MET, METAP1, MFF, MFGE8, MFSD6, MGA, MGAT2, MGAT5, MIER1, MINK1, MIS18BP1, MMADHC, MMP16, MMP24, MOXD1, MPDZ, MPP1, MRTFB, MSANTD3, MSH6, MSL2, MT-ND1, MTIF2, MTOR,
MTPN, MTURN, MTUS1, MYH10, MYO6, MYO9A, NAA15, NAA25, NAA35, NAA60, NAP1L4, NARF, NASP, NBAS, NCAM1, NCAPD2, NCBP2, NCKAP1, NCKAP5, NCOA1, NCOA2, NCOA4, NCOA5, NDEL1, NDNF,
NDUFB5, NDUFS1, NEB, NEDD9, NEGR1, NEK10, NELL2, NEO1, NF1, NFASC, NFE2L1, NFIA, NIPAL2, NIPSNAP2, NKTR, NNAT, NNT, NOL6, NPAS2, NPAT, NPC1, NPDC1, NR1D2, NRCAM, NRXN2,
NRXN3, NSA2, NSF, NSG1, NSUN2, NTRK2, NTRK3, NUFIP2, NUTF2, OCRL, OGT, OLA1, OPRL1, ORMDL1, OSGIN2, OSTM1, OTUD7B, OVCA2, OXR1, PACRG, PAFAH1B1, PAK6, PAN2, PAQR7, PAQR8,
PATJ, PBRM1, PCBD1, PCDH1, PCDH11X, PCDH11Y, PCDH17, PCDH19, PCDH7, PCDH8, PCDH9, PCDHGA1, PCDHGA10, PCDHGA11, PCDHGA12, PCDHGA2, PCDHGA3, PCDHGA4, PCDHGA5, PCDHGA6, PCDHGA7, PCDHGA8, PCDHGA9, PCDHGB1, PCDHGB2,
PCDHGB3, PCDHGB4, PCDHGB5, PCDHGB6, PCDHGB7, PCDHGC3, PCDHGC4, PCDHGC5, PCGF6, PCLO, PCNP, PDE3A, PDE8B, PDK2, PDLIM1, PDS5B, PDZD2, PEBP1, PEDS1, PEG10, PELI3, PELO, PER2, PFKL, PFKM,
PFKP, PGRMC1, PHAF1, PHC2, PHF2, PHF6, PI4KA, PIGQ, PIK3C3, PIP4P1, PITPNB, PITPNM2, PITRM1, PKD1, PKIA, PLD2, PLD3, PLEKHA6, PLK2, PLXNA1, PLXNA2, PLXNA4, PMP2, PNMA2, PNRC1,
POLR3C, POLRMT, POPDC3, POU2F1, PPAT, PPIC, PPM1D, PPM1E, PPP1CC, PPP1R1B, PPP1R3C, PPP1R8, PPP1R9A, PPP2R3A, PPP2R5C, PPP4R1, PPP6C, PPTC7, PRICKLE1, PRKAB2, PRKCA, PRKCZ, PRKDC, PROX1, PRPF3,
PRPS1, PRRC1, PRRC2B, PRUNE1, PRUNE2, PSMD12, PSMD2, PSMD3, PTBP3, PTCHD1, PTPRD, PTPRT, PTPRZ1, PURA, PYGO1, QARS1, QKI, QSER1, QTMAN, R3HDM1, RAB21, RAB22A, RAB2A, RAB36, RAD21,
RAD50, RAD51C, RAD54L, RALGPS1, RANBP2, RANBP6, RAP2A, RAPGEF2, RASA1, RASL10B, RBAK, RBFOX1, RBFOX2, RBM22, RBM24, RBMS3, RC3H1, RC3H2, RCOR3, REPS1, RERE, REV1, REV3L, REXO2, RFX3,
RGCC, RHOA, RIC8A, RIMS2, RLIM, RNF13, RNF148, RNF152, RNF168, RNF20, ROCK1, ROCK2, RPA2, RPL17, RPL17-C18orf32, RPL36A-HNRNPH2, RPL36AL, RPS6KA3, RRBP1, RSL1D1, RSPRY1, RSRC2, RTF1, RTTN, RYBP,
RYR2, SALL1, SAR1B, SARS1, SCAF8, SCD, SCG5, SCN1A, SCN8A, SCRG1, SEC16A, SEMA4F, SEMA5A, SEMA6A, SEPTIN3, SERINC3, SESN3, SET, SETDB1, SEZ6, SF3B2, SF3B6, SFT2D2, SFT2D3, SH2D3C,
SH3GL1, SH3GL2, SIRT1, SLAIN2, SLC12A6, SLC1A3, SLC1A4, SLC35B3, SLC35B4, SLC39A14, SLC3A2, SLC44A2, SLC45A1, SLC4A3, SLC4A4, SLC4A7, SLC9A6, SLC9D1, SLITRK1, SLITRK3, SLK, SMAP1, SMARCA4, SMARCC1, SMC3,
SMG7, SMG8, SMIM14, SMU1, SNRNP40, SNRPD3, SNX13, SNX19, SNX3, SNX33, SOBP, SON, SOX9, SP1, SP2, SPAG9, SPCS1, SPHKAP, SPIN1, SPIN2A, SPINDOC, SPOCK3, SPRY1, SPTBN2, SREBF2,
SRGAP1, SRP54, SRRM4, SRSF11, SRSF3, SSB, SSBP1, ST8SIA2, STAG1, STAT3, STC1, STIM1, STMN2, STX7, STXBP5L, SUCO, SUPT16H, SV2B, SYN2, SYNE1, SYNE2, SYNPO, SYS1-DBNDD2, SYT1, SYT11,
SYT16, SYT17, TADA2A, TAF4, TAOK3, TARBP2, TBC1D14, TBR1, TBXAS1, TEKT3, TENM1, TEX2, THAP12, THBS1, THOC1, TIA1, TICAM2, TIMM9, TLN2, TM9SF2, TMBIM1, TMBIM4, TMED7-TICAM2, TMEM101, TMEM106B,
TMEM130, TMEM176B, TMEM245, TMEM25, TMEM87A, TMEM8B, TMEM97, TMOD1, TMOD2, TMX3, TNKS, TNPO1, TOP2B, TP53BP1, TPBG, TPP2, TPR, TRAPPC2B, TRAPPC2L, TRAPPC8, TRIM35, TRIM5, TRIO, TRMT11, TRMT1L,
TRPC1, TSHZ1, TSPOAP1, TTYH1, TUBG1, TUT4, TWF1, TXNDC12, TXNL1, U2SURP, UBAC2, UBAP1, UBAP2L, UBE2K, UBE2L6, UBLCP1, UBR1, UBR2, UBR3, UBR4, UBR5, UBTD1, UGDH, UGP2, UGT8,
UPF3A, USP11, USP24, USP27X, USP32, USP9Y, UVRAG, VAMP7, VARS2, VBP1, VCP, VEZF1, VIRMA, VPS11, VPS13B, VPS13C, VPS13D, VPS35L, VPS36, VPS37A, VPS8, VWF, WAC, WBP1L, WDR17,
WDR45, WDR47, WDSUB1, WDTC1, WIPI2, WRNIP1, WWTR1, XAB2, XKR7, XPA, XPO4, XPR1, XRN1, YAF2, YIF1A, YME1L1, YTHDF2, YWHAQ, YWHAZ, ZBTB16, ZBTB44, ZBTB46, ZBTB7A, ZC3H15, ZC3H18,
ZCCHC14, ZDHHC17, ZDHHC23, ZEB2, ZER1, ZFP91, ZFP91-CNTF, ZFYVE9, ZHX3, ZMAT4, ZMYND11, ZNF14, ZNF205, ZNF207, ZNF41, ZNF687, ZNF84, ZZEF1

Targets supported by HITS-CLIP, PAR-CLIP (24):
- ANLN (anillin, actin binding protein)
- ARHGAP5 (Rho GTPase activating protein 5)
- ARID1A (AT-rich interaction domain 1A)
- BBX (BBX high mobility group box domain containing)
- BCL11A (BCL11 transcription factor A)
- CSNK1G1 (casein kinase 1 gamma 1)
- HSP90AB1 (heat shock protein 90 alpha family class B member 1)
- KIF1A (kinesin family member 1A)
- LRRC8B (leucine rich repeat containing 8 VRAC subunit B)
- MAP1B (microtubule associated protein 1B)
- MAP3K7 (mitogen-activated protein kinase kinase kinase 7)
- NAA50 (N-alpha-acetyltransferase 50, NatE catalytic subunit)
- NR2C2 (nuclear receptor subfamily 2 group C member 2)
- NRDC (nardilysin convertase)
- NRXN1 (neurexin 1)
- PHLPP2 (PH domain and leucine rich repeat protein phosphatase 2)
- PRRC2C (proline rich coiled-coil 2C)
- SPTBN1 (spectrin beta, non-erythrocytic 1)
- SSRP1 (structure specific recognition protein 1)
- TNRC6B (trinucleotide repeat containing adaptor 6B)
- TRIM24 (tripartite motif containing 24)
- UCHL1 (ubiquitin C-terminal hydrolase L1)
- WNK1 (WNK lysine deficient protein kinase 1)
- WRN (WRN RecQ like helicase)

Targets supported by PAR-CLIP (99):
- ABHD17B (abhydrolase domain containing 17B, depalmitoylase)
- AMZ2 (archaelysin family metallopeptidase 2)
- ARF4 (ARF GTPase 4)
- ARHGEF40 (Rho guanine nucleotide exchange factor 40)
- ATP2A2 (ATPase sarcoplasmic/endoplasmic reticulum Ca2+ transporting 2)
- BAG5 (BAG cochaperone 5)
- BNC2 (basonuclin zinc finger protein 2)
- BUD13 (BUD13 spliceosome associated protein)
- CCNG2 (cyclin G2)
- CCNI (cyclin I)
- CDC50A (cell division cycle 50 P4-ATPase accessory subunit A)
- CDKN1B (cyclin dependent kinase inhibitor 1B)
- CDV3 (CDV3 homolog)
- CEP72 (centrosomal protein 72)
- CIC (capicua transcriptional repressor)
- CYBRD1 (cytochrome b reductase 1)
- DDX5 (DEAD-box helicase 5)
- DDX51 (DEAD-box helicase 51)
- DERL1 (derlin 1)
- DNAJC13 (DnaJ heat shock protein family (Hsp40) member C13)
- DUSP7 (dual specificity phosphatase 7)
- EIF2S3 (eukaryotic translation initiation factor 2 subunit gamma)
- EIF4G2 (eukaryotic translation initiation factor 4 gamma 2)
- ELK4 (ETS transcription factor ELK4)
- ENSG00000173366
- ERBB3 (erb-b2 receptor tyrosine kinase 3)
- FAM13A (family with sequence similarity 13 member A)
- FBXO28 (F-box protein 28)
- FDFT1 (farnesyl-diphosphate farnesyltransferase 1)
- GDE1 (glycerophosphodiester phosphodiesterase 1)
- GNAI1 (G protein subunit alpha i1)
- HELLS (helicase, lymphoid specific)
- HELZ (helicase with zinc finger)
- HIST1H3B
- HMGA2 (high mobility group AT-hook 2)
- HSF1 (heat shock transcription factor 1)
- IGF1R (insulin like growth factor 1 receptor)
- IGF2BP2 (insulin like growth factor 2 mRNA binding protein 2)
- JARID2 (jumonji and AT-rich interaction domain containing 2)
- JMJD1C (jumonji domain containing 1C)
- JMY (junction mediating and regulatory protein, p53 cofactor)
- KMT5B (lysine methyltransferase 5B)
- LZTS3 (leucine zipper tumor suppressor family member 3)
- MAPK1IP1L (mitogen-activated protein kinase 1 interacting protein 1 like)
- MAST2 (microtubule associated serine/threonine kinase 2)
- MED1 (mediator complex subunit 1)
- MSI2 (musashi RNA binding protein 2)
- MTPAP (mitochondrial poly(A) polymerase)
- MYLIP (myosin regulatory light chain interacting protein)
- NAB2 (NGFI-A binding protein 2)
- NCOR1 (nuclear receptor corepressor 1)
- NFE2L3 (NFE2 like bZIP transcription factor 3)
- NUDT19 (nudix hydrolase 19)
- NUP205 (nucleoporin 205)
- PCK2 (phosphoenolpyruvate carboxykinase 2, mitochondrial)
- PES1 (pescadillo ribosomal biogenesis factor 1)
- PLEC (plectin)
- PODXL (podocalyxin like)
- PPIL1 (peptidylprolyl isomerase like 1)
- PPP2R1A (protein phosphatase 2 scaffold subunit Aalpha)
- PRKRIP1 (PRKR interacting protein 1)
- PRR12 (proline rich 12)
- PTAR1 (protein prenyltransferase alpha subunit repeat containing 1)
- RBM47 (RNA binding motif protein 47)
- RIC1 (RIC1 partner of RAB6A GEF complex)
- RPL35A (ribosomal protein L35a)
- RPL5 (ribosomal protein L5)
- RRM2B (ribonucleotide reductase regulatory TP53 inducible subunit M2B)
- RUVBL2 (RuvB like AAA ATPase 2)
- SBNO2 (strawberry notch homolog 2)
- SKIL (SKI like proto-oncogene)
- SLC25A36 (solute carrier family 25 member 36)
- SLC29A1 (solute carrier family 29 member 1 (Augustine blood group))
- SLC6A6 (solute carrier family 6 member 6)
- SMC4 (structural maintenance of chromosomes 4)
- SP3 (Sp3 transcription factor)
- SRSF1 (serine and arginine rich splicing factor 1)
- SYNCRIP (synaptotagmin binding cytoplasmic RNA interacting protein)
- TBL1XR1 (TBL1X/Y related 1)
- TET1 (tet methylcytosine dioxygenase 1)
- TOPORS (TOP1 binding arginine/serine rich protein, E3 ubiquitin ligase)
- TRERF1 (transcriptional regulating factor 1)
- TRIM3 (tripartite motif containing 3)
- UMOD (uromodulin)
- USP38 (ubiquitin specific peptidase 38)
- USP4 (ubiquitin specific peptidase 4)
- USP42 (ubiquitin specific peptidase 42)
- USP9X (ubiquitin specific peptidase 9 X-linked)
- VCPIP1 (valosin containing protein interacting protein 1)
- VRTN (vertebrae development associated)
- WDCP (WD repeat and coiled coil containing)
- WDR6 (WD repeat domain 6)
- YLPM1 (YLP motif containing 1)
- ZFR (zinc finger RNA binding protein)
- ZNF256 (zinc finger protein 256)
- ZNF626 (zinc finger protein 626)
- ZNF664 (zinc finger protein 664)
- ZNF724 (zinc finger protein 724)
- ZNF814 (zinc finger protein 814)
